antennal lobe glomerulus VM4
Drosophila melanogaster, FlyBase phenotype annotations (phenotypic class, or the anatomical structure affected)

Ventro-medial glomerulus of the adult antennal lobe. It lies medial to glomerulus V and ventral to VC3.

Identifier: FBbt:00003957
Synonyms: antennal glomerulus VM4
Parent terms: is a adult olfactory antennal lobe glomerulus

Genes whose perturbation gives this phenotype (1):
- mam (mastermind): mam<k1514> PMID:17220884
